GO term: cellular response to interleukin-6
Species: Rattus norvegicus
Database: Gene Ontology annotations
Description: Any process that results in a change in state or activity of a cell (in terms of movement, secretion, enzyme production, gene expression, etc.) as a result of an interleukin-6 stimulus.
Identifier: GO:0071354
Synonyms: cellular response to IL-6
Parent terms: is a response to interleukin-6; is a cellular response to cytokine stimulus
Child terms with annotated genes: interleukin-6-mediated signaling pathway (15)
Aspect: biological process
Evidence codes: IBA biological aspect of ancestor; IDA direct assay; IEA electronic annotation; IEP expression pattern; IMP mutant phenotype; ISO sequence orthology; ISS sequence or structural similarity

Genes annotated directly (25):
- AABR07054614.1: involved in, IEA
- Abcc2 (ATP binding cassette subfamily C member 2): involved in, IEP PMID:20702406
- Actg2 (actin gamma 2, smooth muscle): involved in, IEP PMID:21294755
- Aqp4 (aquaporin 4): involved in, IEP PMID:22449442
- Camp (cathelicidin antimicrobial peptide): involved in, IEP PMID:19879657
- Ccl2 (C-C motif chemokine ligand 2): involved in, IEP PMID:8921263
- Cfi (complement factor I): involved in, IEP PMID:11530941
- Cfl1 (cofilin 1): involved in, IDA PMID:24760020
- Crp (C-reactive protein): involved in, IEP PMID:20100497
- Entpd2 (ectonucleoside triphosphate diphosphohydrolase 2): involved in, IMP PMID:18202114
- Fga (fibrinogen alpha chain): involved in, IEP PMID:9488469
- Fgf23 (fibroblast growth factor 23): involved in, IEP PMID:23263654
- Fgg (fibrinogen gamma chain): involved in, IEP PMID:11071643
- Ghrh (growth hormone releasing hormone): involved in, IEP PMID:19239705
- Hamp (hepcidin antimicrobial peptide): involved in, IEP PMID:23506423
- Icam1 (intercellular adhesion molecule 1): involved in, IEP PMID:7865494
- Lcn2 (lipocalin 2): involved in, IEP PMID:22249220
- Met (MET proto-oncogene, receptor tyrosine kinase): involved in, IEP PMID:8853431
- Mir125a (microRNA 125a): involved in, IEP PMID:29700287
- Ppargc1a (PPARG coactivator 1 alpha): involved in, IEP PMID:23692924
- Ptgis (prostaglandin I2 synthase): involved in, ISS; ISO
- Sbno2 (strawberry notch homolog 2): involved in, IBA; IEA; ISO
- Serpina3n (serpin family A member 3N): involved in, IEP PMID:8611141
- St3gal6 (ST3 beta-galactoside alpha-2,3-sialyltransferase 6): involved in, ISS; ISO
- Timp3 (TIMP metallopeptidase inhibitor 3): involved in, IEP PMID:25484256

Genes annotated directly: involved in, ISO (9):
Fcar, Mir125b1, Rela, Phb1, Mir125b2, Nfkb1, Cripto, Pid1, Ptprt

Genes annotated directly: acts upstream of or within, ISO (5):
- Mir21 (microRNA 21)
- Myb (MYB proto-oncogene, transcription factor)
- Traf7 (TNF receptor associated factor 7)
- Mir155 (microRNA 155)
- Selplg (selectin P ligand)

Further genes annotated to more specific terms (15):
- Cebpa (CCAAT/enhancer binding protein alpha)
- Ctr9 (CTR9 component of Paf1/RNA polymerase II complex)
- Fer (FER tyrosine kinase)
- Gab1 (GRB2-associated binding protein 1)
- Il6 (interleukin 6)
- Il6r (interleukin 6 receptor)
- Il6st (interleukin 6 cytokine family signal transducer)
- Jak1 (Janus kinase 1)
- Smad4 (SMAD family member 4)
- Spi1 (Spi-1 proto-oncogene)
- Src (SRC proto-oncogene, non-receptor tyrosine kinase)
- St18 (ST18 C2H2C-type zinc finger transcription factor)
- Stat3 (signal transducer and activator of transcription 3)
- Tut4 (terminal uridylyl transferase 4)
- Yap1 (Yes1 associated transcriptional regulator)
